NAMALWA
Homo sapiens, Harmonizome dataset CCLE Cell Line Gene Mutation Profiles

Set type: cell line
Association: gene-cell line associations by mutation of gene in cell line
Measurement: gene mutation by hybrid capture sequencing

Genes (118):
GPC3, MTMR11, TTN, MAP3K11, MAPK3, MYH11, ERCC6, ROR2, DAPK1, GLI2, IRS1, AKAP12, FOXP1, NUMA1, GRIA3, SDHB, UBE3B, ILK, ROBO2, TMEM74, TPR, ADAM12, NPR1, SMC2, PMAIP1,
MAP3K5, PDE4DIP, AAK1, CDK11A, MSH3, MAP3K14, SP110, CDKN2A, TFR2, PTK6, REM1, MAML3, PRKDC, PRKAA2, FGFR3, FANCI, RBPJ, ATP13A5, DDX1, HNF1A, RUNX2, CREB3L2, P4HB, GUCY2C, ETV1,
CNTN5, STAT5A, KAT6B, HNRNPH1, TCF21, PRKD3, CNTRL, MLLT3, FANCM, PAX3, MAX, ARID1A, NCOA3, ZNF608, VPS13B, ACACB, GOPC, GTSE1, DGKB, TAB1, TIE1, COL14A1, ITPR2, NRK, AKAP9,
CNTN6, NLRP3, TP53, NCAM1, SSU72, PSIP1, CHD1, LRP6, ADAM28, VEGFC, FASLG, ADGRG4, PTPRD, P2RX7, NR1H2, COQ8A, MAPKAPK2, FBN1, KLK7, ADAM6, AMZ2, CLTCL1, MAML2, MAP2K1, ARHGAP29,
NCAPD3, MAP3K1, ADAM17, RIOK1, DYRK1A, NFIA, ACVR2B, KSR1, ALPK2, MYC, STK31, CAMK2G, HLF, SSX1, EPHA6, DST, RALGDS, BCR
